protein targeting to mitochondrion (GO:0006626)
Danio rerio, FishEnrichr library GO Biological Process 2018

Set type: genes annotated to a Gene Ontology biological process

Genes (33):
- agk (acylglycerol kinase)
- chchd4a (coiled-coil-helix-coiled-coil-helix domain containing 4a)
- dnajc15 (DnaJ heat shock protein family (Hsp40) member C15)
- dnajc19 (DnaJ heat shock protein family (Hsp40) member C19)
- dnlz (DNL-type zinc finger)
- gdap1 (ganglioside induced differentiation associated protein 1)
- gdap1l1 (ganglioside induced differentiation associated protein 1 like 1)
- grpel1 (GrpE like 1, mitochondrial)
- grpel2 (GrpE like 2, mitochondrial)
- hspd1 (heat shock protein family D (Hsp60) member 1)
- immp1l (inner mitochondrial membrane peptidase subunit 1)
- immp2l (inner mitochondrial membrane peptidase subunit 2)
- mipepa (mitochondrial intermediate peptidase a)
- pam16 (presequence translocase associated motor 16)
- pmpca (peptidase, mitochondrial processing subunit alpha)
- romo1 (reactive oxygen species modulator 1)
- si:ch73-1a9
- si:dkey-118j18
- timm10 (translocase of inner mitochondrial membrane 10 homolog (yeast))
- timm13 (translocase of inner mitochondrial membrane 13 homolog (yeast))
- timm17a (translocase of inner mitochondrial membrane 17 homolog A (yeast))
- timm17b (translocase of inner mitochondrial membrane 17 homolog B (yeast))
- timm22 (translocase of inner mitochondrial membrane 22 homolog (yeast))
- timm23a (translocase of inner mitochondrial membrane 23 homolog a (yeast))
- timm23b (translocase of inner mitochondrial membrane 23 homolog b (yeast))
- timm29 (translocase of inner mitochondrial membrane 29)
- timm44 (translocase of inner mitochondrial membrane 44 homolog (yeast))
- timm50 (translocase of inner mitochondrial membrane 50 homolog (S. cerevisiae))
- tomm20b (translocase of outer mitochondrial membrane 20b)
- tomm40 (translocase of outer mitochondrial membrane 40 homolog (yeast))
- tomm40l (translocase of outer mitochondrial membrane 40 homolog, like)
- uqcrc2a (ubiquinol-cytochrome c reductase core protein 2a)
- uqcrc2b (ubiquinol-cytochrome c reductase core protein 2b)
